# adult neuromuscular junction

Organism: Drosophila melanogaster
Source: FlyBase phenotype annotations (phenotypic class, or the anatomical structure affected)

Any neuromuscular junction of the adult.

Genes whose perturbation gives this phenotype (4):
- alphaCOP (Coat Protein (coatomer) alpha): αCOP<2750> PMID:37498742
- myd (mayday): myd<3PM71> PMID:33667157
- Svip (small VCP interacting protein): Svip<KO> PMID:33479240
- TER94 (Transitional endoplasmic reticulum 94): TER94<P134L.sfGFP> (decreased number) PMID:33479240

Identifier: FBbt:00005821
Synonyms: adult NMJ
Parent terms: is a neuromuscular junction; part of adult peripheral nervous system
